Organism: Homo sapiens
Source: miEAA, miRTarBase mature

microRNAs (30):
- hsa-miR-6888-3p
- hsa-miR-2114-3p
- hsa-miR-6501-3p
- hsa-miR-1295a
- hsa-miR-6072
- hsa-miR-6818-3p
- hsa-miR-6867-3p
- hsa-miR-548s
- hsa-miR-6895-3p
- hsa-miR-6845-3p
- hsa-miR-629-3p
- hsa-miR-7110-3p
- hsa-miR-1272
- hsa-miR-7977
- hsa-miR-6778-3p
- hsa-miR-3675-3p
- hsa-miR-3190-5p
- hsa-miR-3926
- hsa-miR-136-5p
- hsa-miR-6823-3p
- hsa-miR-6817-3p
- hsa-miR-3942-3p
- hsa-miR-3120-5p
- hsa-miR-6891-3p
- hsa-miR-6873-3p
- hsa-miR-6849-3p
- hsa-miR-593-3p
- hsa-miR-4713-5p
- hsa-miR-2355-5p
- hsa-miR-3614-3p

microRNA set: BSND
